West Syndrome
Homo sapiens, Enrichr library DisGeNET

Set type: genes associated with a disease
Resource: https://www.disgenet.org

Genes (66):
- AKT3 (AKT serine/threonine kinase 3)
- ALG13 (ALG13 UDP-N-acetylglucosaminyltransferase subunit)
- ARFGEF2 (ARF guanine nucleotide exchange factor 2)
- ARX (aristaless related homeobox)
- ATXN2 (ataxin 2)
- BRWD3 (bromodomain and WD repeat domain containing 3)
- CACNA2D1 (calcium voltage-gated channel auxiliary subunit alpha2delta 1)
- CDKL5 (cyclin dependent kinase like 5)
- CRH (corticotropin releasing hormone)
- DLX5 (distal-less homeobox 5)
- DNM1 (dynamin 1)
- EHMT1 (euchromatic histone lysine methyltransferase 1)
- FLNA (filamin A)
- FOXG1 (forkhead box G1)
- GABRA1 (gamma-aminobutyric acid type A receptor subunit alpha1)
- GABRB3 (gamma-aminobutyric acid type A receptor subunit beta3)
- GRIN1 (glutamate ionotropic receptor NMDA type subunit 1)
- GRIN2B (glutamate ionotropic receptor NMDA type subunit 2B)
- GUF1 (GTP binding elongation factor GUF1)
- HLA-A (major histocompatibility complex, class I, A)
- HLA-C (major histocompatibility complex, class I, C)
- HSD17B4 (hydroxysteroid 17-beta dehydrogenase 4)
- HTC2 (hypertrichosis 2 (generalized, congenital))
- KCNAB2 (potassium voltage-gated channel subfamily A regulatory beta subunit 2)
- KCNJ11 (potassium inwardly rectifying channel subfamily J member 11)
- KCNQ2 (potassium voltage-gated channel subfamily Q member 2)
- KCNT1 (potassium sodium-activated channel subfamily T member 1)
- KPNA7 (karyopherin subunit alpha 7)
- MAGI2 (membrane associated guanylate kinase, WW and PDZ domain containing 2)
- MC2R (melanocortin 2 receptor)
- MC4R (melanocortin 4 receptor)
- MT-ND1 (mitochondrially encoded NADH dehydrogenase 1)
- MTOR (mechanistic target of rapamycin kinase)
- NDP (norrin cystine knot growth factor NDP)
- NR2F1 (nuclear receptor subfamily 2 group F member 1)
- NR3C1 (nuclear receptor subfamily 3 group C member 1)
- NTRK2 (neurotrophic receptor tyrosine kinase 2)
- PAFAH1B1 (platelet activating factor acetylhydrolase 1b regulatory subunit 1)
- PDCD6IP (programmed cell death 6 interacting protein)
- PIGA (phosphatidylinositol glycan anchor biosynthesis class A)
- PIGW (phosphatidylinositol glycan anchor biosynthesis class W)
- PLCB1 (phospholipase C beta 1)
- PNPO (pyridoxamine 5'-phosphate oxidase)
- POMC (proopiomelanocortin)
- PRRT2 (proline rich transmembrane protein 2)
- PTCH1 (patched 1)
- RASGRF1 (Ras protein specific guanine nucleotide releasing factor 1)
- RIMS2 (regulating synaptic membrane exocytosis 2)
- RNU4ATAC (RNA, U4atac small nuclear)
- SCN1A (sodium voltage-gated channel alpha subunit 1)
- SCN2A (sodium voltage-gated channel alpha subunit 2)
- SCN8A (sodium voltage-gated channel alpha subunit 8)
- SIK1 (salt inducible kinase 1)
- SMARCA2 (SWI/SNF related BAF chromatin remodeling complex subunit ATPase 2)
- SOS1 (SOS Ras/Rac guanine nucleotide exchange factor 1)
- SPTAN1 (spectrin alpha, non-erythrocytic 1)
- SPTBN2 (spectrin beta, non-erythrocytic 2)
- ST3GAL3 (ST3 beta-galactoside alpha-2,3-sialyltransferase 3)
- STXBP1 (syntaxin binding protein 1)
- TBC1D24 (TBC1 domain family member 24)
- TCOF1 (treacle ribosome biogenesis factor 1)
- TSC1 (TSC complex subunit 1)
- TSC2 (TSC complex subunit 2)
- UPB1 (beta-ureidopropionase 1)
- WDR45 (WD repeat domain 45)
- WDTC1 (WD and tetratricopeptide repeats 1)
